# BCL11A GM12878 HG19

Organism: Homo sapiens
Source: ChEA3, ENCODE ChIP-seq library
Content: genes bound by the factor in one ENCODE ChIP-seq experiment

Putative targets (1038):
ABCA12 ABCB4 ABCD2 ABI3 ACTA2 ACTB ACTR1B ACTR3 ADAM8 ADARB1 ADARB2 ADAT3 ADD1 ADGRG5 ADNP AEN AFF3 AICDA AIM2 AKAP13 AKR1B15 ALCAM ALKBH5 AMDHD2 AMZ2P1
ANAPC13 ANGPTL6 ANKRD13C ANKRD13C-DT ANKRD13D ANKRD20A1 ANKRD20A2P ANKRD20A3P ANKRD20A4P ANKRD33B ANP32E AP1S3 AP4E1 APOBEC3F APOBR AQP7P1 AQP7P3 ARB2BP ARHGAP11B ARHGAP15 ARHGAP30 ARHGEF35 ARHGEF5 ARID1A ARID3B
ARID5A ARID5B ARIH2 ARL5B ARL6IP5 ARSB ARSG ART3 ASAP1 ASB2 ASH1L ASTL ASXL1 ATAD2B ATF3 ATG16L2 ATP2C1 ATXN2L B2M BANK1 BAX BAZ1A BCAT1 BCL2 BCRP3
BEND6 BHLHE40 BIRC2 BIRC3 BLK BMS1P4 BOLA2 BOLA2B BORCS5 BTBD19 BTG1 BTRC C1QTNF3-AMACR CA13 CALM1 CALM2 CAMK2D CASTOR2 CAVIN3 CBFA2T3 CBLL1 CBX6 CCDC102A CCDC126 CCDC127
CCDC144A CCDC144BP CCDC144CP CCDC59 CCDC74A CCDC74B CCDC88C CCL15 CCL22 CCL3 CCL3L1 CCL3L3 CCL4 CCL4L1 CCL4L2 CCND2 CCNG1 CCNL1 CCR1 CCR6 CCR7 CCSER2 CCZ1 CD101 CD164
CD200R1 CD28 CD300A CD38 CD55 CD68 CD74 CD79A CD79B CD86 CDC42EP3 CDH17 CDK11A CDK11B CDK13 CDK19 CDV3 CEP19 CEP63 CEP95 CES1 CFLAR CFLAR-AS1 CHAMP1 CHKA
CHRAC1 CIITA CIMAP1B CKAP2 CLCN3 CLDN12 CLEC17A CLEC2D CLEC7A CLINT1 CLN3 CLUHP3 CNPY3 COX20 COX7A2 COXFA4 CPNE3 CPO CPPED1 CREB1 CRLF2 CRYZ CSKMT CTDSP1 CTNNB1
CTSZ CUEDC1 CXCR3 CXCR4 CXXC4 CYB561 CYB5R2 CYCS CYP1B1 CYP4F11 CYTH1 CYTOR D2HGDH DCAF10 DDHD1 DDR2 DDX11 DDX11L10 DDX11L2 DDX12P DDX18 DDX3X DDX5 DEGS1 DENND4A
DENND4B DGKA DHRS4 DNAJB2 DNAJB4 DNAJC18 DNASE1L3 DNM1P41 DNM1P46 DOCK10 DPP9 DPY19L4 DRAP1 DRC8 DTWD1 DTX2 DUSP2 DUSP22 DUSP5 DUX4 DUX4L2 DUX4L3 DUX4L4 DUX4L5 DUX4L6
DUX4L7 DUX4L8 EBI3 EEF1A1 EEF2KMT EGFEM1P EGOT EHBP1L1 EHD1 EHMT1 EIF2D EIF3CL EIF3G EIF4A1 EIF4E ELF1 ELK3 ELL3 ELMO2 EMX1 EPB41L2 EPHB2 EPN1 ERLIN2 ERP29
ESR1 ETV6 EVC EVL F2RL3 F8A1 F8A2 F8A3 FAH FAM151A FAM167A FAM234A FAM27B FAM27C FAM3C FAM53C FAM86B1 FAM86B2 FAM86C1P FAM86C2P FAM86DP FAM86EP FAM86FP FAM86HP FAM89B
FAM90A1 FAM90A25P FAS FAS-AS1 FBXL17 FBXO22 FBXO25 FBXO5 FCER2 FCGR2B FCGR2C FCRL4 FFAR2 FGF7P3 FGF7P6 FGR FHIP1A FKBP2 FRG1BP FRK FSCN1 FSD2 FSTL3 FTH1 FUBP1
FXYD2 G0S2 GALC GBA1 GCNT1 GCSAM GFI1 GGTLC2 GHRL GLCCI1 GLIDR GMEB2 GNB2 GNGT2 GOLGA6L1 GPR132 GPR18 GPR55 GPR65 GPR88 GPX4 GRAMD2B GRAP GRAPL GRK3
GSK3B GSTA4 GTF2E2 GTF2H2 GTF2H2B GTF2H2C GTF2H2C_2 GTF2IP1 GTF2IRD2 GTF2IRD2B GUSBP2 GUSBP3 GUSBP4 H1-10 H1-10-AS1 H1-2 H1-3 H1-4 H1-5 H1-9P H2AB1 H2AB2 H2AB3 H2AC12 H2AC13
H2AC14 H2AC16 H2AC18 H2AC19 H2AC20 H2AC21 H2AC6 H2BC12 H2BC13 H2BC14 H2BC18 H2BC20P H2BC21 H2BC4 H2BC5 H2BC6 H2BP1 H3-3B H3C10 H3C13 H3C14 H3C15 H4C11 H4C12 H4C14
H4C15 H4C16 H4C2 HCG11 HCST HECTD1 HERC2 HERC2P2 HERC2P3 HERC2P7 HERC6 HERPUD1 HGSNAT HILPDA HIP1 HIVEP1 HIVEP2 HMGA1 HMGN4 HMSD HNF1B HNRNPUL1 HOTAIRM1 HOXA1 HSD17B7P2
HSH2D HSP90B1 ICAM1 ID2 IDS IER3 IER5 IFNGR1 IGDCC4 IGFLR1 IL21R IL22RA2 IL23R IL2RB IL6ST IL7 INO80C INPP5D IPCEF1 IPPK IQGAP2 IRF2BP2 IRF4 IRF7 ISG20
ITGA4 ITGAL ITGB1 ITGB7 ITGB8 ITPK1-AS1 ITPR1 JAG1 JUNB KAT6A KAZN KCNQ5 KIF13A KIF27 KIF3B KLF13 KLHDC9 KLHL6 KLLN KMT2C KMT2E KMT2E-AS1 KRT36 KSR1 LAMP3
LAPTM5 LAT2 LCK LGALS9B LGALS9C LILRB1 LIMD2 LIMS3 LIMS4 LINC-PINT LINC00115 LINC00240 LINC00265 LINC00273 LINC00309 LINC00426 LINC00891 LINC01138 LIPT1 LNPEP LOH12CR2 LPAR5 LPXN LRRC32 LRRC34
LRRC37A3 LRRC3C LRRFIP2 LRRK2 LSP1 LY86 LY9 LYPLAL1 MAK MALAT1 MALT1 MAP1LC3B2 MAPK6 MARCKS MAST3 MATR3 MCOLN2 MCUB MDM2 ME1 MELTF-AS1 MEMO1 MEPCE METTL21A MGAT5
MIA MIA-RAB4B MICAL1 MINK1 MIOS MIR1184-1 MIR1184-2 MIR1184-3 MIR1207 MIR1244-1 MIR1245A MIR1245B MIR128-1 MIR1286 MIR1324 MIR142 MIR146A MIR1538 MIR155HG MIR1973 MIR3143 MIR3177 MIR3180-1 MIR3180-2 MIR3180-3
MIR3180-4 MIR3180-5 MIR3187 MIR339 MIR3613 MIR3648-1 MIR3652 MIR365A MIR3660 MIR3662 MIR3675 MIR3945 MIR3975 MIR4278 MIR4485 MIR4493 MIR4505 MIR4513 MIR4516 MIR4522 MIR4526 MIR4530 MIR4638 MIR4645 MIR4659A
MIR4659B MIR4736 MIR623 MIR663B MIR766 MIRLET7I MKLN1 MLEC MOB3A MPEG1 MRPL39 MRPL45 MS4A1 MS4A6A MS4A7 MST1 MST1P2 MTF2 MTMR14 MTRNR2L1 MTRNR2L10 MTRNR2L2 MTRNR2L3 MTRNR2L6 MTRNR2L8
MX2 MYB MYBPH MYH9 MYO16 MYO1G MYOF MZT2B NAB1 NABP1 NADK NAIP NAPSA NAPSB NBPF10 NBPF11 NBPF15 NBPF3 NBPF9 NCF1 NCF1B NCF1C NCF2 NCF4 NCOA7
NCR2 NEAT1 NEK8 NFAT5 NFATC4 NFE2L2 NFKB1 NFKB2 NFKBIA NFKBID NFKBIZ NIBAN1 NIBAN3 NMT1 NOMO1 NOMO3 NOTCH2 NOTCH2NLA NPAS4 NPIPB3 NR3C1 NR4A2 NR4A3 NSMCE3 NSUN5
NSUN5P1 NSUN5P2 NUB1 NUCKS1 NUDT4 NUDT4B OR13C2 OR2T2 OR2T35 OR4F16 OR4F21 OR4F29 OR4F3 OTUD4 OXCT2 P2RY11 P2RY8 PACC1 PARG PARP15 PARP2 PARP4 PARP8 PBX2 PCSK7
PDCD1 PDCD1LG2 PDXK PFN1 PFN1P2 PHF11 PHLDA1 PHOSPHO1 PIAS1 PIGV PIGX PIK3CA PIK3R6 PILRA PILRB PIM3 PIP5K1B PJA2 PKD1 PKM PLD4 PLEC PLEKHA1 PLEKHG2 PLEKHM1P1
PMAIP1 PMS2P1 PMS2P2 PMS2P5 POLD4 POLDIP3 POLI POLR2A POLR2J POLR2J2 POLR2J3 POLR2J4 POLR3E POM121 POMP POMZP3 PPAN PPAN-P2RY11 PPFIBP2 PPIA PPM1M PPP1R16B PPP1R9B PPP6R1 PRDM1
PRDX1 PRKCE PRPF40B PSD4 PSMB3 PSMC3IP PTEN PTMA PTP4A2 PTPN22 PTPN6 PTPN7 PTPRCAP PVRIG PYGO2 PYM1 RAB38 RAB3GAP1 RAB4B RAB4B-EGLN2 RABGAP1L RAC1 RAD52 RAET1K RAP2B
RASA4 RB1 RBM38 RBMS3 RBPJ RBSN RCSD1 REL REL-DT REXO1L1P REXO1L2P RFC2 RFK RFTN1 RFX3 RGL2 RGPD5 RGPD6 RGPD8 RGS1 RGS14 RHOG RHOH RIC1 RILPL2
RIN1 RMND5A RNASE6 RNF103-CHMP3 RNF123 RNF213 RNF214 RNF43 RNU11 RNU12 RNU4ATAC RPL23AP53 RPL41 RPPH1 RPS12 RPS17 RPS26 RPS29 RPS3A RPS7 RRM2B RRN3 RRN3P1 RRN3P2 RRN3P3
RUFY4 RUMY1 RUMY2 RUMY4 RUNX1 RUNX3 S100PBP S1PR4 SAA1 SAA2 SAA2-SAA4 SAMD10 SAMSN1 SCAMP1 SCAMP4 SCFD1 SCIMP SCO2 SDHA SDHAP1 SDHAP2 SDSL SEC23B SEC24D SELPLG
SEPTIN7P9 SERF1A SERF1B SERF2 SERHL2 SETD5 SFT2D1 SFT2D3 SGPP2 SH2B3 SH3TC1 SHF SHQ1 SIGLEC10 SIK3 SIPA1 SKIL SLAMF1 SLC10A2 SLC17A9 SLC1A1 SLC1A4 SLC25A13 SLC2A5 SLC35B2
SLC35E2A SLC35E2B SLC41A2 SLC71A2 SLC71A3P SLC7A5 SLC7A5P1 SLC7A5P2 SLC9A8 SLFN13 SLX1A SLX1A-SULT1A3 SLX1B SLX1B-SULT1A4 SMARCC1 SMC5 SMG1 SMPD4 SNAPC3 SNAR-B1 SNAR-B2 SNAR-C1 SNAR-C2 SNAR-C3 SNAR-C4
SNAR-C5 SNAR-D SNHG11 SNHG4 SNHG7 SNN SNORA17A SNORA17B SNORA48 SNORA57 SNORA64 SNORA67 SNORA70 SNORA71E SNORD101 SNORD105B SNORD56B SNORD89 SNORD93 SNRPE SNTB2 SNX8 SNX9 SOCS1 SP100
SP140 SPAG7 SPATA4 SPATC1 SPDYE2 SPDYE6 SPDYE8 SPN SPOP SRGAP2B SRGN SRSF7 SSBP2 SSR4P1 ST7-AS1 ST7-OT4 STAG3L1 STAG3L2 STAG3L3 STAT1 STAT3 STAT4 STRADA STX11 SUB1
SUCLG2 SUPT16H SUZ12 SYNCRIP SYPL1 SYT12 SYTL3 TACSTD2 TAGLN2 TBC1D1 TBC1D4 TBL1X TBL1XR1 TCAF2 TCF3 TCIRG1 TDRD7 TEKT4P2 TENT4B TFAM TFCP2 THG1L TIAL1 TIMM23 TIPARP
TIPARP-AS1 TLCD1 TLR1 TLR6 TMEM109 TMEM116 TMEM277P TMEM41B TMEM50A TMEM53 TMSB4X TNFRSF14 TNFRSF17 TNFSF14 TOB2 TOR1AIP1 TPP1 TPTE2P6 TRIM13 TRIM38 TRIM41 TRIM7 TRIM8 TRIP10 TRMT61A
TRPV3 TSC22D1 TSGA10 TSHZ2 TSPAN12 TSPOAP1 TTF2 TTI2 TYMP TYROBP TYW3 UBALD2 UBB UBC UBE2Q2P1 UBE2Q2P2 UCKL1 UHRF2 UMODL1 UNC5C UPF2 UPK3BL1 USE1 USP3 VASP
VCAM1 VIM VIPR1 VTRNA1-1 WARS1 WASF2 WASH2P WASH3P WASH5P WASH7P WASHC1 WASHC2A WASHC2C WASHC2EP WDFY4 WDR25 WDR74 WHAMM WHAMMP2 WHAMMP3 WNT2B WSB1 WTAP WWOX YARS1
YES1 YWHAZ ZBP1 ZBTB1 ZBTB25 ZBTB4 ZC3H10 ZC3H12C ZC3H15 ZCCHC10 ZCWPW1 ZEB1 ZEB1-AS1 ZFP36L1 ZFP69B ZFP91 ZFP91-CNTF ZNF124 ZNF165 ZNF267 ZNF296 ZNF3 ZNF468 ZNF596 ZNF700
ZNF717 ZNF791 ZNF827 ZNF83 ZNG1A ZNG1B ZNG1C ZNG1E ZNG1F ZNRF1 ZPBP2 ZSWIM4 ZUP1
